# IL12B

Organism: Homo sapiens
Source: Harmonizome dataset Pathway Commons Protein-Protein Interactions
Set type: interacting protein
Association: protein-protein associations from low-throughput or high-throughput protein-protein interaction data
Measurement: association by data aggregation

interleukin 12B. This gene encodes a subunit of interleukin 12, a cytokine that acts on T and natural killer cells, and has a broad array of biological activities. Interleukin 12 is a disulfide-linked heterodimer composed of the 40 kD cytokine receptor like subunit encoded by this gene, and a 35 kD subunit encoded by IL12A. This cytokine is expressed by activated macrophages that serve as an essential inducer of Th1 cells development. This cytokine has been found to be important for sustaining a sufficient number of memory/effector Th1 cells to mediate long-term protection to an intracellular pathogen. Overexpression of this gene was observed in the central nervous system of patients with multiple sclerosis (MS), suggesting a role of this cytokine in the pathogenesis of the disease. The promoter polymorphism of this gene has been reported to be associated with the severity of atopic and non-atopic asthma in children. [provided by RefSeq, Jul 2008] (NCBI Entrez Gene Database, 3593)

Genes (20):
IL12A, IL12RB1, IL12RB2, IL1B, IL23A, IL4, LCK, NFKB1, NFKB2, NFKBIA, NOS2, PIK3CA, PIK3R1, RELA, RELB, STAT1, STAT3, STAT4, STAT5A, STAT6

Link: http://www.ncbi.nlm.nih.gov/gene/3593
